# HLF

Organism: Homo sapiens
Source: Enrichr library DepMap WG CRISPR Screens Broad CellLines 2019
Set type: genes whose CRISPR knockout reduces the fitness of a cancer cell line
Resource: https://depmap.org/

Genes (252):
PRODH, TOX4, SECISBP2, OPA1, INTS12, TMED10, C2orf69, SAP130, NISCH, TTC14, CDH2, TSSK4, ZCWPW2, NR0B2, ARHGEF7, F2R, PFDN4, UCHL5, METTL23, USHBP1, DDX39B, HCRTR1, ZNF658, DNAH1, NOCT,
ZC3H3, ASH2L, ZFR, KIF18B, ESCO2, SLC16A5, FGFR1, MED24, CEP97, LTBP3, OTX1, LSM10, RAB23, HSP90AB1, ZBTB7A, SLC25A25, GOT2, WDTC1, HSPA1A, LIMS1, UBE2T, IFNLR1, CLPS, MYB, WDR54,
ZNF469, TULP1, SLC35B2, SH3RF2, ADNP, ANKRD11, H3-5, MT2A, WBP1L, PFKFB4, YPEL1, ELMO2, ABCB10, DMRTA2, UBE2C, ARPC2, PIGH, SEPHS1, KRT17, AAAS, FECH, CEBPE, GTF2H2, TAF4, RBM33,
ACOT12, CYFIP1, TREML2, ILK, FRS3, POTEI, TRIP12, ASNS, ACKR4, TUBA3D, SMARCA2, ITGB5, ABT1, H2BC15, CEP68, NDUFA13, SPDYE1, FOXC2, ZC3H11A, CCDC106, ABHD17A, LRRC1, VPS39, FPGS, CSDE1,
ASF1A, STK11, H2BC3, BRD8, MXRA7, REXO2, KIAA1143, TSSK6, INO80B, NKX2-5, EPC2, GPAT2, PALM, ZNF322, ASPM, RAP1A, RABL2A, QRICH1, CYP4F11, CFB, H3C8, LCMT1, FANCI, ADSS2, IER3IP1,
NMNAT1, HNRNPA0, RBX1, EIF3J, SGPP1, HNF1B, PIGB, TEAD3, SREK1, CHRND, PAGR1, SLC22A17, ZNF728, H2AC14, GPR137, HS6ST1, PTMA, RASA4, C4A, KIF2C, LST1, SERF2, KLF7, WDR59, SUCO,
ARMC6, ARHGEF28, PGPEP1, CCDC78, RHOG, SOCS3, SLC1A5, KRTAP5-9, OR4N2, DTX2, TIPRL, GOLGA6L10, PSME2, CTDNEP1, SAA2, BRD2, LTB4R, EAPP, CTU1, HNRNPA2B1, RIPK3, TBC1D22B, TRAF2, PRAMEF5, ITGAV,
RBM23, ARID3A, ELAVL1, B3GNT3, UBE2S, VDAC1, MOK, SLC35G6, AIMP1, ELOF1, MCRS1, ASF1B, LAMTOR1, PAXIP1, PARVA, DNMT1, TRIM49C, TMEM167A, ELP4, EXT1, FRG1, DPPA5, MAD2L1BP, MEMO1, NDUFS3,
PPME1, MEN1, KEAP1, WDR83OS, RPP25L, RTN3, USE1, MED27, USP19, GSC2, C6orf15, CPAMD8, TUSC2, SPEF1, KMT2A, KGD4, RAD1, DCAF4, PDK2, BTBD9, KCNJ4, NPIPA5, BET1, ENY2, LYZL4,
USP17L5, ATP1B3, EIF2AK4, DDA1, ANKS6, GPR137C, PSAT1, ANKHD1, H4C12, DPPA3, FOXL2, TAF1A, ZBTB12, SAMD15, GLRX3, LTB4R2, CAND1, RFK, DDN, CUL7, MTRNR2L1, SPTSSA, ACTR3, MGAT1, C3orf38,
PEX1, GOLGA8N
